microRNA set: Rabgap1l
Species: Mus musculus
Database: miEAA, miRTarBase mature

microRNAs (5):
mmu-miR-17-5p mmu-miR-324-3p mmu-miR-136-5p mmu-miR-340-5p mmu-miR-30e-5p
